Pathway: prostanoid biosynthetic pathway
Species: Homo sapiens
Database: Rat Genome Database Pathway Ontology annotations
Description: Those metabolic reactions involved in the synthesis of prostanoids, a class of eicosanoids that includes several families and which has important roles in the immune and vascular systems.
Identifier: PW:0001243
Parent terms: is a eicosanoid biosynthetic pathway; is a prostanoid metabolic pathway
Child terms with annotated genes: prostaglandin biosynthetic pathway (10); thromboxane biosynthetic pathway (1); prostacyclin biosynthetic pathway (1)
Evidence codes: TAS traceable author statement

Genes annotated directly (2):
- PTGS1 (prostaglandin-endoperoxide synthase 1): TAS PMID:22679221; TAS PMID:23063076
- PTGS2 (prostaglandin-endoperoxide synthase 2): TAS PMID:22679221; TAS PMID:23063076

Further genes annotated to more specific terms (12):
AKR1C3, AKR1A1, TBXAS1, PTGES, PTGES2, PTGDS, CBR1, AKR1B1, PRXL2B, PTGES3, PTGIS, HPGDS
